vacuole organization
Xenopus tropicalis, Gene Ontology annotations

A process that is carried out at the cellular level which results in the assembly, arrangement of constituent parts, or disassembly of a vacuole.

Identifier: GO:0007033
Synonyms: vacuole organisation
Parent terms: is a organelle organization
Child terms with annotated genes: lytic vacuole organization (23); vacuole fusion (2); autophagosome organization (52)
Aspect: biological process
Evidence codes: IBA biological aspect of ancestor; IEA electronic annotation

Genes annotated directly (2):
- atg5 (autophagy related 5): acts upstream of or within, IEA
- vps16 (VPS16, CORVET/HOPS core subunit): acts upstream of or within, IEA

Genes annotated directly: involved in, IBA (4):
vps11, vps4b, pikfyve, vps4a

Further genes annotated to more specific terms (74):
pik3c3, atg101, map1lc3c, mfsd8, sting1, lrba, chrna2, cln5, atg2a, rab34, emc6, rab7a, srpx, gabarap, atg12, ubxn2a, gaa, lamtor1, ulk2, rb1cc1, elapor1, stk35, gabarapl2, map1lc3a, atg9a,
ubxn2b, LOC100496229, atg4c, cln3, atg9b, fhip1b, stx12, ambra1, becn1, rab33b, atg16l1, atg4a, lyset, atg3, aktip, gabarapl1, atg10, atg13, wipi1, ulk3, atg14, map1lc3b, vps39, atg2b, nsfl1c,
tfeb, rab32, atg4b, clvs1, tmem41b, atg4d, tp53inp1, atg7, clvs2, atp13a2, tp53inp2, vps18, ulk1, zfyve26, atp2a2, lyst, cln6, rab38, wdr45, rab33a, wipi2, wdr45b, atg16l2, snapin
